# centrosome cycle (GO:0007098)

Organism: Rattus norvegicus
Source: miEAA, GO Annotations indirect mature

microRNAs (8):
rno-miR-17-5p, rno-miR-214-3p, rno-miR-16-5p, rno-miR-1-3p, rno-miR-133a-5p, rno-miR-195-5p, rno-miR-499-5p, rno-miR-15b-5p
